GO term: negative regulation of nuclear mRNA surveillance of meiosis-specific transcripts
Species: Schizosaccharomyces pombe
Database: Gene Ontology annotations
Description: Any process that stops, prevents or reduces the frequency, rate or extent of selective degradation of meiosis-specific nuclear transcribed transcripts during vegetative growth, by a mechanism that requires determinant of selective removal (DSR) sequences in the targeted mRNAs and involves a YTH family protein.
Identifier: GO:0120271
Synonyms: negative regulation of nuclear-transcribed mRNA catabolic process, meiosis-specific transcripts
Parent terms: is a regulation of nuclear mRNA surveillance of meiosis-specific transcripts; is a negative regulation of mRNA catabolic process
Regulates: negatively regulates nuclear mRNA surveillance of meiosis-specific transcripts
Aspect: biological process
Evidence codes: IMP mutant phenotype

Genes annotated directly (1):
- mot2 (CCR4-Not complex subunit Mot2): involved in, IMP PMID:28841135
